Organism: Schizosaccharomyces pombe
Source: Gene Ontology annotations
Aspect: molecular function
Evidence codes: EXP inferred from experiment; IBA biological aspect of ancestor; IEA electronic annotation; IGI genetic interaction

Genes annotated directly (5):
- crs1 (cyclin Crs1): enables, EXP (happens during meiosis I cell cycle phase; has input cdc2) PMID:34067465; IBA
- lsc1 (Lsk1 associated cyclin): enables, IEA
- pch1 (P-TEFB-associated cyclin T Pch1): enables, IEA
- puc1 (G1 cyclin Puc1): enables, IGI with SGD:S000000038 PMID:1828291; IBA; IEA
- suc1 (cyclin-dependent protein kinase regulatory subunit Suc1): enables, IEA

Genes annotated directly: enables, IEA; IBA (5):
- cdc13 (G2/M B-type cyclin Cdc13)
- cig2 (G1/S-specific B-type cyclin Cig2)
- lcp1 (cyclin L family cyclin)
- mcs2 (transcription factor TFIIH complex cyclin Mcs2)
- srb11 (cyclin CycC-like Srb mediator subunit Srb11)

Genes annotated directly: enables, IBA (6):
cig1, clg1, lsg1, pas1, psl1, rem1

Further genes annotated to more specific terms (2):
pmh1, rum1

GO term: cyclin-dependent protein serine/threonine kinase regulator activity
Modulates the activity of a cyclin-dependent protein serine/threonine kinase, enzymes of the protein kinase family that are regulated through association with cyclins and other proteins.
Identifier: GO:0016538
Parent terms: is a cyclin-dependent protein kinase regulator activity
Child terms with annotated genes: cyclin-dependent protein serine/threonine kinase inhibitor activity (1); cyclin-dependent protein serine/threonine kinase activator activity (8)
